# TOR complex

Organism: Dictyostelium discoideum
Source: Gene Ontology annotations
Aspect: cellular component
Evidence codes: IBA biological aspect of ancestor

A protein complex that contains at least TOR (target of rapamycin) in complex with other signaling components. Mediates the phosphorylation and activation of downstream signaling components including PKB (AKT) or S6K.

Genes annotated directly (2):
- smg1 (PIKK family protein kinase): part of, IBA
- tor (FRAP subfamily protein kinase): part of, IBA

Further genes annotated to more specific terms (5):
raptor, piaA, racE, rasC, lst8

Identifier: GO:0038201
Synonyms: target of rapamycin complex; TOR signaling complex
Parent terms: is a intracellular protein-containing complex
Child terms with annotated genes: TORC1 complex (2); TORC2 complex (5)
